Gene set: SNRNP40
Species: Homo sapiens
Database: Enrichr library BioPlex 2017
Set type: proteins that physically interact with the named protein or belong to its complex
Resource: http://bioplex.hms.harvard.edu/

Genes (24):
AAR2, CCDC12, CD2BP2, DDX23, DHX38, ECD, EFTUD2, ISY1, PAXBP1, PPIE, PRPF3, PRPF4, PRPF6, PRPF8, RSRC1, SNRNP200, SNRNP27, SNRPD2, SNRPE, SNRPF, TFIP11, TSSC4, TXNL4A, ZNHIT2
